Gene list: Posterior limiting nucleus of the thalamus
Species: Mus musculus (genes given as human orthologs)
Database: Harmonizome dataset Allen Brain Atlas Adult Mouse Brain Tissue Gene Expression Profiles
Set type: tissue
Association: gene-tissue associations by differential expression of gene across tissues
Measurement: gene expression by in situ hybridization

High expression (543):
TUBA1B, VWDE, THOC1, AMN, DUSP12, TSHB, CAVIN4, TXK, NOXRED1, GHDC, IL10, MAP3K21, C18ORF21, LBR, GGPS1, OR52I2, OTOP3, TMEM132C, RNASE10, ELF2, IL5, WFDC1, GTF2H4, KLHL25, MEX3D,
NSMCE2, UTP11, ZBTB6, OR4K2, PRMT7, BPIFB3, BLM, C4orf51, RGR, LRFN3, STAG3, PMS1, VWCE, BRI3BP, NCK1, CLEC14A, SIN3A, MYO15A, MEPE, LIPI, LAMA1, HSF2BP, TCF7L1, PHEX, CDK1,
OSER1, DEPDC1B, C1orf185, RXFP2, THAP7, NELL1, GBP6, CHSY1, ACTL9, RHBDL2, BTBD6, MICAL2, RNASEH2B, GTSF1L, SCAND1, ATP2C1, SLCO1B3, RCN3, CTLA4, GATA3, TOR1B, SPINDOC, IL18R1, VAMP7, EHF,
PLEC, IL38, ZNF22, OAZ3, SDHAF2, ADGRF5, MAP3K14, TMEM45B, SLC22A2, ASPRV1, ATM, SLC22A25, RPAIN, PTGES3L, KPLCE, BARX1, CLPTM1L, ASPG, CD93, CENATAC, IFT57, TBC1D22A, C21orf91, BANF2, TPX2,
ZDHHC12, DDX4, TUBB2A, C9orf152, TRMT10B, CFAP53, LILRA5, GJB3, LARP7, UGT1A1, SMCR8, GRXCR1, TSPO2, TMC5, TMEM82, CTPS1, REEP2, TNNT1, PRKD2, SPATS1, PLXNB3, RPGR, DMRT1, CHDH, CD300LG,
PEMT, KIRREL1, CGA, EIF4A2, NLRP4, APBB1IP, NUP210L, PEX2, SUGT1, RNASE12, RIBC1, TGFBR1, RAD54L2, HES3, PHF12, OR4Q3, UBE2I, FAM76B, CBY1, RNF19A, NRAP, C2CD3, TRPA1, UXT, RC3H1,
TEX56P, CIMIP4, HAS2, GANC, IL12A, VPS50, GAL3ST4, FBXL21P, GPHA2, MS4A8, GALR3, RBM46, TSTD1, IL20RB, COPG1, LIPM, APOA1, ECM1, ANGPTL2, SNUPN, PPP1R27, SEMA3F, POU4F3, GMNN, TCF7L2,
RAB3D, PREPL, ARL5C, ACTRT3, LCA5L, C6orf120, DESI1, DCTN1, KRT79, PNCK, TMEM170A, COL24A1, CDON, SACK1F, OPN1SW, SRGAP1, NLRP2, CCDC70, SLC35D3, FGD5, UNKL, EDARADD, CST8, SYDE1, ADAMTS14,
GRP, RBPJL, CCDC110, VPS18, NCBP3, C16orf46, ABCC8, PHAF1, PRRT4, SLC29A1, SFMBT2, PIAS4, DSCC1, RNF111, ANKRD26, YWHAE, GPR12, NR1I3, RNF220, SEPTIN10, RAB38, CCDC146, GALK2, OR51A7, DDB2,
POLE, METTL15, CACNB2, ACKR3, GDAP2, TYK2, VASH2, RUNDC3B, IRAK3, CPA6, LCP2, IL1RAP, BIRC7, GABRR2, ACTN2, B3GALT4, PTOV1, PLCB4, ATG4A, SFTPD, PROM1, TTC21B, PQBP1, TRIM59, ZNF804A,
DPY19L2, RNF138, TFF1, APC, TIPRL, RNASE9, MEF2A, GUCY2F, ATP7A, ENAM, EVPL, SYCP1, MYNN, CDH19, ZNF416, SLC25A53, SEPTIN5, IFRD2, BRF2, ZNF692, GFOD2, CCDC60, MEIOB, SORCS2, ABRACL,
MINDY2, SLC25A13, PKDREJ, WNT3A, SRFBP1, CHFR, ARV1, AAMDC, MOV10, S1PR2, ZFAND1, XRCC2, TSEN2, RLN3, GIP, AFAP1, OR51F2, AGFG1, SAMD4A, GPT2, DIO2, SLC25A26, PDCD2L, TPMT, FEZ2,
LHFPL4, ALDOB, PPIF, DDX59, POP7, S100A3, WNT5B, FMO2, SNX24, BTC, RRAD, CDC37, CENPC, HIRIP3, SIRT1, MISP, GIGYF2, H2AZ2, NME4, NUDT11, SEPTIN14, PCSK4, SLC45A1, VANGL1, IL9R,
CHST11, ADAP2, CDKN2A, SLC22A14, IL13, LSAMP, IRF6, GK, KRT16, HEPACAM, EIF3L, FCER1A, SPAG9, CLEC4M, YBEY, UBXN2A, FERD3L, TRMT44, CAMSAP1, LGALS4, SLC16A13, BICDL2, NOD2, RAB37, EIF3A,
ELMOD3, NAT2, RPL21, GUCY2C, TMEM139, ATP12A, REEP4, ANKRD16, IRF2, LYZL1, NUSAP1, RTTN, PPP2R5D, CUZD1, PGM5, IRAK1BP1, PTHLH, TAF3, PALM2AKAP2, GNRH1, TMPRSS15, CSTPP1, LNX1, GPR33, MAU2,
FEN1, ZFAT, ZBTB14, HOXC11, CAPG, GINS4, LIMK1, FKBP10, UPF3B, FAM89A, TAFA4, S100A1, MARVELD2, TAS2R10, CENPT, OR5AR1, LYPD8, CSRP1, PPARGC1A, PLB1, TDRD5, GJA5, CCDC159, TRIM47, RIMOC1,
IRAG1, MB21D2, SLC28A3, CACNG2, CAPRIN2, ACE2, PTF1A, SPTLC2, TMEM238, HSPH1, PTPN11, IHH, KHDC4, PTGER4, RGS7, MBOAT1, LCN8, KCNC2, WDR41, FGF12, SCUBE2, GJC1, SHC1, MRGPRF, ATXN1,
ANKRD22, ZNRF4, C14orf93, BCAS1, CTSF, RHOBTB1, DUSP22, H2AJ, DOCK2, RGS16, CENPP, FOXR2, ADAMTS15, LRIG3, FOXM1, NOTO, NOB1, CLEC11A, TH, KCNK15, METTL13, NFE2L3, ADARB1, PTPN3, LRRC19,
COPS7B, SPATS2L, PABPC5, CCP110, IWS1, BNIPL, RRP9, ZNF580, CHST6, STX5, SPATA4, ITIH4, TMC6, NUP37, PLOD1, SIPA1L3, MCM5, MMACHC, MRGPRX1, TYRP1, NTNG1, SCRG1, SLC71A2, SUFU, UGT2A1,
TLCD2, SLC10A6, SEMA5B, GZF1, ERCC4, ADAMTS19, NUP160, C11orf97, CNOT10, MEI1, EVI2A, SPEM1, GK5, WNK4, CCDC102A, RASA4, SMARCD3, RTKN, ZMAT4, UCN3, SOCS4, TMEM212, NCAPG, SLC23A2, GPR4,
C1QL2, ADAM11, KIZ, GRK6, ZNF35, SIRT7, MTMR7, DYTN, TULP4, SAMD5, ANKRD10, XYLT2, MRPS28, POU3F2, CBX1, ZNF334, RBMS3, UNC45B, TPRG1L, GPR141, GARIN5B, AREL1, BMERB1, TTC23L, LIX1,
FGF20, TDRD6, NCAPH, GDPGP1, PM20D2, PLEKHA4, SACK1G, CTRC, ERMARD, NCR1, ACSF3, TTN, LIMA1, GDPD5, CITED2, CACNA1G, AXDND1, SLC38A11

Low expression (485):
SLC35F4, ZNF799, HSD17B14, LRIT1, PPIH, SLC47A1, TMEM255B, CYP2U1, VEPH1, PIGF, AOX1, PGR, ALPK2, PTGR1, NPR3, XKR5, PAWR, ZCCHC3, SP8, PILRB, H1-3, RPL3L, ASB14, RCOR2, SURF4,
MYL1, PSPN, AGMO, SOCS3, METTL18, HSF2, CDC73, NUBP2, RNF19B, BYSL, RAB29, DNAAF6, B3GALT1, SARDH, KDM5D, C1orf115, BTG3, SLAMF9, ZNF408, C20orf96, EPHX1, DNAH6, TAS2R38, ERN1, OR1D2,
PUDP, FUT4, FAM216B, PSMB4, METTL23, B3GAT3, SYCN, BMP3, TTC24, GIMAP4, GDF1, PCLAF, ABT1, KLF11, MIER2, AKR1B1, ATAD2, PMEPA1, CETN3, CFAP418, SLC24A4, KPNA7, CCDC71L, ARL14, STARD7,
LRRC8D, SENP1, RGSL1, ABHD2, TMEM42, ADAMTSL2, SH2D7, MAP9, STAG2, UBL4A, LRRC58, H2AC15, GUCY2D, RNF41, PELI2, IGLON5, OTUD4, PHYKPL, GIPC2, CYP24A1, AOC3, SLC25A32, RHOC, B3GNT7, PROK2,
MARS2, ZFP36L2, STX12, TRMT1L, CCDC122, BCLAF3, GEMIN5, CTDP1, ZNF879, SLC2A10, DUSP4, NANOS2, CLN3, SCPEP1, LRRC73, GPR179, CCNB2, VRTN, LIPH, THUMPD2, FSD2, RHOF, HYLS1, HOXB6, SLC67A2,
C16orf86, CEP89, HPCAL1, ARMCX5, ADTRP, PSMD8, SHPK, ACE, ZNF623, ROS1, MKKS, DUSP2, PAK6, ZW10, GML, PDE6B, TSN, RPL35, ATL2, BTG1, GREM1, LGR6, FASTKD5, HIPK3, MRPL38,
SPAG16, GASK1A, MAP3K19, H2BC10, ABHD14A, TRIB1, SLC7A13, EDEM1, MIOX, VANGL2, CCDC178, DRAM1, SERTAD3, SKAP1, VKORC1, HCK, CXCR4, QTGAL, ADH1C, TBX21, BIRC5, HACL1, ZNF787, BRI3, GREB1L,
LAIR1, ROCK1, EXOC5, SLC35D1, KATNBL1, EBNA1BP2, WWP2, TAS2R40, VHL, RBPMS2, NDUFAF2, NXN, ZFC3H1, TM7SF2, HACD1, FAM81B, PIK3C2A, AVL9, CELA2A, CD79A, CAMKK2, RLN1, ZKSCAN8, VSIG1, GALNT7,
GALNT2, TMA7, DIP2C, ARHGEF28, RSPH3, KCTD20, XPC, RPS27A, RIPK3, KRTCAP2, DIO1, GPRC6A, CRYBG2, GLOD5, LSM10, RRM2, LIN7C, CEACAM19, LSP1, FGF6, EID2B, MUC13, METTL4, AP1AR, TMEM109,
CNRIP1, TADA2A, RIOK1, JAML, ACADM, ZDHHC18, SSU72, IFIT1, TMEM121, SHLD1, EML5, TP53RK, RHBDL3, CYP2C18, MBD3, LCMT2, ACACB, GUCY1B1, LRRC14B, BLZF1, TSPYL5, CD300LF, MSI1, PSMD12, TNIP3,
FAM76A, SUSD4, FER, TAPBPL, GALC, FILIP1, NDUFAF7, SPEM2, ARL6, RAMP2, ATG7, MAEL, NAGK, SLC25A36, NHEJ1, DPPA2, BFSP1, CROCC, TBX3, MXD1, DARS2, SPEF1, TIGD3, LAMA3, RABL3,
DAO, COPZ1, COA4, CFAP58, BRIP1, MARCO, NDUFA7, RFC1, DENND3, ZBBX, ELOVL2, YBX2, TCOF1, PCDHGA2, SLC3A2, PRSS38, CIMAP1C, GALNT4, CEP55, CNTF, BOC, HOXB1, AKT2, UBQLNL, PDIK1L,
RPL30, NOTCH4, STK38L, EBPL, FAM169A, COG4, DNASE1L1, ANKS3, MTR, C2orf68, SLC35F6, SCAMP4, AURKAIP1, TADA2B, INSIG2, CD53, SERPINF2, WNT16, C12orf56, DUSP14, KLRD1, CASC3, EVX1, CD320, DPP3,
SNAP29, WASF1, THBD, APEX2, PSIP1, MSH4, ASTE1, CCDC38, TEX264, TMC3, C1GALT1, MIDN, RIDA, DEPDC7, MGAT2, SNRNP35, ALDH16A1, MKRN1, ZNF354A, MTUS2, MRPS18C, RBIS, CYYR1, CFAP100, STARD3NL,
SELENOV, FARS2, C16orf54, SSBP3, MESD, ZNF367, ZNF652, MRPS23, PTS, LIN54, GFUS, SPATA7, A4GALT, CALR3, HDAC4, EIF4ENIF1, OMD, LATS1, PSMD13, MAGEA11, CHIA, MED9, SLC38A7, LEO1, FSIP1,
OR52L1, ATF1, TLR8, PLPPR1, CCDC97, CD209, CDC42BPG, PLPP4, KRT1, FAM170B, ADRA2C, SELL, FAM8A1, ACOT9, LEMD3, DGUOK, CXCL10, RTN4IP1, FOLR1, CLINT1, FDXACB1, XKR9, ANKRD33B, TUBGCP6, AKR1D1,
PPP1R2, METTL9, OSGIN2, MAOB, FOSL1, ME2, NUFIP2, DNAH9, NTRK3, TTC38, ALPG, NAPA, VCPKMT, UTRN, DUSP9, LSM3, MBD2, OR7A17, ARG1, APOL2, CRYGS, FXYD1, IFT122, TNFRSF10A, DHX29,
RBM15, STK4, MOSPD2, WDR12, CEBPE, CRBN, HS3ST2, MOB3C, TMEM266, KHSRP, ANKRD60, TMEM165, CDKAL1, SRD5A3, MYOF, MAP3K8, MORN1, SRL, BSDC1, MGAM, BTK, CFAP54, NRAS, NIPA2, VPS29,
CLYBL, HOXA2, NFIL3, ABCB7, GORASP2, MFSD11, C12orf60, ACTL6A, RPS10, PCDHGB6, HFM1, MPP4, TFAM, TMEM190, PI16, TIGD4, ZNF260, GNG10, GNA13, CTBS, MAP4K5, ALKBH3, CEP295NL, NEK6, JPT1,
POLR1B, RGS18, PINX1, RNF139, MYO9B, GP9, MRPL57, TMPRSS5, CFI, C1QTNF7
